Organism: Xenopus tropicalis
Source: Alliance of Genome Resources disease annotations
Evidence codes: IEA electronic annotation

Associated genes (1):
- LOC100495065 (myosin-3): implicated via orthology, IEA based on MYH3 (Hsa)

Disease: contractures, pterygia, and spondylocarpotarsal fusion syndrome 1A
A contractures, pterygia, and spondylocarpotarsal fusion syndrome that is characterized by contractures of proximal and distal joints, pterygia involving the neck, axillae, elbows, and/or knees, as well as variable vertebral, carpal, and tarsal fusions and short stature and that has material_basis_in heterozygous mutation in the MYH3 gene on chromosome 17p13.
Identifier: DOID:0081321
Synonyms: autosomal dominant multiple pterygium syndrome; contractures, pterygia, and variable skeletal fusions syndrome 1A; CPSFS1A; CPSKF1A
Parent terms: is a autosomal dominant disease; is a contractures, pterygia, and spondylocarpotarsal fusion syndrome
